Organism: Candida dubliniensis CD36
Source: Gene Ontology annotations
Aspect: cellular component
Evidence codes: IEA electronic annotation

Genes annotated directly (1):
- PEP1 (type I sorting receptor): located in, IEA

GO term: trans-Golgi network
The network of interconnected tubular and cisternal structures located within the Golgi apparatus on the side distal to the endoplasmic reticulum, from which secretory vesicles emerge. The trans-Golgi network is important in the later stages of protein secretion where it is thought to play a key role in the sorting and targeting of secreted proteins to the correct destination.
Identifier: GO:0005802
Synonyms: TGN; trans Golgi network
Parent terms: is a Golgi apparatus subcompartment
